anterior entopeduncular area
Mus musculus, Alliance of Genome Resources curated wild-type expression

Identifier: EMAPA:36660
Parent terms: part of basal forebrain
Aspect: anatomical structure

Genes expressed here (3):
- Pdgfra (platelet derived growth factor receptor, alpha polypeptide): (TS22, knock-in reporter) PMID:21715615
- Dclk2 (doublecortin-like kinase 2): (TS22, RNA in situ) PMID:18075264
- Dlx2 (distal-less homeobox 2): (TS24, immunohistochemistry) PMID:7965042; (TS22, RNA in situ) PMID:9108373
